ZNF251 (Homo sapiens): relations recorded in curated interaction databases

ZNF251 interacts with ARHGAP24 (BioGRID) [PMID 36168627]; BIN1 (IntAct) [PMID 31413325]; DVL2 (BioGRID) [PMID 34299191]; FEZ1 (BioGRID) [PMID 16484223]; FEZ2 (BioGRID) [PMID 16484223]; FHL5 (IntAct/BioGRID) [PMID 32296183]; KBTBD4 (BioGRID) [PMID 33417871]; KRTAP10-9 (IntAct/BioGRID) [PMID 32296183]; LTBP2 (BioGRID) [PMID 33961781]; MDC1 (BioGRID) [PMID 22990118]; MX1 (BioGRID) [PMID 25447205]; NR3C1 (BioGRID) [PMID 31182584]; PAXIP1 (BioGRID) [PMID 22990118]; RBM11 (IntAct) [PMID 35914814]; RSPH1 (IntAct) [PMID 35914814]; SMAD1 (BIND/IntAct/BioGRID) [PMID 15231748]; SMAD3 (BIND) [PMID 15231748]; SMAD5 (BIND) [PMID 15231748]; SPTBN1 (BioGRID) [PMID 21866423]; TNFAIP3 (BioGRID) [PMID 34839354]; TRIM41 (IntAct/BioGRID) [PMID 32296183]; TSC22D2 (BioGRID) [PMID 27337956]; ZNF460 (BioGRID) [PMID 33961781].